Curated gene-disease associations, Comparative Toxicogenomics Database
Organism: Homo sapiens

Hydrolethalus syndrome: KIF7 (PMID 21552264)
Hydrops Fetalis: CCBE1 (PMID 19911200)
Hydroxykynureninuria: KYNU (PMID 17334708)
Hyper-IgM Immunodeficiency Syndrome: AICDA (OMIM 605258); CD40 (OMIM 606843); UNG (OMIM 608106)
Hyper-IgM Immunodeficiency Syndrome, Type 1: CD40LG (PMID 15611226)
Hyperaldosteronism, Familial, Type II: CLCN2 (PMID 29403011)
Hyperandrogenism: BMPR2 (PMID 22825968)
Hyperargininemia: ARG1 (OMIM 207800); BMAL1 (PMID 27056296)
Hyperbilirubinemia, Neonatal: IKBKB (PMID 28167773); NCOR1 (PMID 28167773); UGT1A1 (PMID 28167773)
Hyperbilirubinemia, Transient Familial Neonatal: UGT1A1 (OMIM 237900)
Hypercalcemia, Idiopathic, of Infancy: KL (PMID 20394945)
Hypercalcemia, Infantile: CYP24A1 (OMIM 143880); SLC34A1 (OMIM 616963)
Hypercalciuria, Absorptive, 2: ADCY10 (OMIM 143870)
Hypercalciuria, childhood idiopathic: KL (PMID 20394945)
Hypercapnia: NPPA (PMID 11311734); PDYN (PMID 11311734)
Hypercarotenemia And Vitamin A Deficiency, Autosomal Dominant: BCO1 (OMIM 115300)
Hypercholanemia, Familial: EPHX1 (PMID 12878321); TJP2 (OMIM 607748)
Hypercholesterolemia, Autosomal Dominant, 3: PCSK9 (OMIM 603776)
Hyperekplexia and Epilepsy: ARHGEF9 (OMIM 300607)
Hypereosinophilic Syndrome: FIP1L1 (PMID 16778211, 28347583, 31036733); PDGFRA (PMID 16778211, 28347583, 31036733); TNFSF8 (PMID 8896393)
Hyperesthesia: KNG1 (PMID 8190269)
Hyperferritinemia, hereditary, with congenital cataracts: FTL (OMIM 600886)
Hypergammaglobulinemia: B2M (PMID 21793797)
Hyperglycinemia, Nonketotic: AMT (PMID 16450403); GLDC (PMID 16404748, 16450403, 17361008)
Hyperinsulinemic Hypoglycemia, Familial, 4: HADH (OMIM 609975)
Hyperinsulinemic Hypoglycemia, Familial, 5: INSR (OMIM 609968)
Hyperinsulinemic hypoglycemia, familial, 3: GCK (OMIM 602485)
Hyperinsulinemic hypoglycemia, familial, 6: GLUD1 (OMIM 606762)
Hyperinsulinemic hypoglycemia, familial, 7: SLC16A1 (OMIM 610021)
Hyperkalemia: CYP17A1 (PMID 18645707); INS (PMID 20466255, 31037741, 8606734); INS (PMID 20466255, 31037741, 8606734)
Hyperlipidemia, Familial Combined: FASLG (PMID 15063428); LPL (OMIM 144250); USF1 (OMIM 602491)
Hyperlipoproteinemia Type I: APOC2 (OMIM 207750); LPL (OMIM 238600)
Hyperlipoproteinemia Type III: APOA5 (PMID 16143024); APOE (PMID 12506591, 16143024, 9649566); LDLRAP1 (OMIM 603813)
Hyperlipoproteinemia Type IV: APOA5 (OMIM 145750)
Hyperlipoproteinemia Type V: APOA5 (OMIM 144650)
Hyperlysinemias: AASS (OMIM 238700)
Hypermanganesemia with Dystonia Polycythemia and Cirrhosis: SLC30A10 (PMID 22341971, 22926781)
Hypermethioninemia: AHCY (PMID 26974671); GNMT (PMID 11596649, 11810299); MAT1A (OMIM 250850)
Hypernatremia: POMC (PMID 10100081, 6279499)
Hyperostosis: PTH (PMID 25289773)
